microRNA set: nucleocytoplasmic transport (GO:0006913)
Species: Rattus norvegicus
Database: miEAA, GO Annotations indirect mature

microRNAs (6):
- rno-miR-383-5p
- rno-miR-338-3p
- rno-miR-30c-5p
- rno-miR-124-3p
- rno-miR-30a-5p
- rno-miR-190a-5p
